GO term: hemoglobin complex
Species: Xenopus tropicalis
Database: Gene Ontology annotations
Description: An iron-containing, oxygen carrying complex. In vertebrates it is made up of two pairs of associated globin polypeptide chains, each chain carrying a noncovalently bound heme prosthetic group.
Identifier: GO:0005833
Synonyms: haemoglobin complex
Parent terms: is a protein-containing complex; part of cytosol
Aspect: cellular component
Evidence codes: IBA biological aspect of ancestor; IEA electronic annotation

Genes annotated directly (2):
- hba-l5 (alpha globin larval-5): part of, IEA
- hbd (hemoglobin subunit delta): part of, IEA

Genes annotated directly: part of, IEA; IBA (14):
- hbz (hemoglobin subunit zeta)
- LOC100216007 (uncharacterized LOC100216007)
- hbg1 (hemoglobin subunit gamma 1)
- hba4 (alpha-T4 globin, Putative ortholog of hemoglobin alpha chain)
- hbe1.2 (hemoglobin subunit epsilon gene 2)
- hba-l3 (alpha globin larval-3)
- hba-l4 (alpha globin larval-4)
- XB5745823 (uncharacterized XB5745823)
- hba1 (hemoglobin subunit alpha 1)
- hba3 (hemoglobin alpha 3 subunit)
- hbg2 (hemoglobin subunit gamma 2)
- LOC101735171 (hemoglobin subunit beta-2)
- hbe1 (hemoglobin subunit epsilon 1)
- hba2 (hemoglobin subunit alpha 2)
